Organism: Caenorhabditis elegans
Source: GTRD 18.06
Method: at least one ChIP-seq meta-cluster of the factor in the promoter, -1000 to +100 bp from the transcription start site

Bound genes (2848):
21ur-10061, 21ur-10079, 21ur-10101, 21ur-10148, 21ur-10289, 21ur-10332, 21ur-10433, 21ur-10458, 21ur-105, 21ur-10547, 21ur-10676, 21ur-10851, 21ur-10890, 21ur-10927, 21ur-10994, 21ur-11006, 21ur-11047, 21ur-11081, 21ur-11090, 21ur-1112, 21ur-11143, 21ur-11156, 21ur-11199, 21ur-11228, 21ur-11257,
21ur-11384, 21ur-1139, 21ur-11504, 21ur-11507, 21ur-11557, 21ur-11602, 21ur-11676, 21ur-11705, 21ur-11729, 21ur-11752, 21ur-11826, 21ur-12037, 21ur-12052, 21ur-12119, 21ur-12215, 21ur-12279, 21ur-12283, 21ur-12298, 21ur-12304, 21ur-12355, 21ur-1243, 21ur-12496, 21ur-1250, 21ur-12514, 21ur-12532,
21ur-12537, 21ur-1261, 21ur-12722, 21ur-12762, 21ur-12794, 21ur-12815, 21ur-12845, 21ur-12852, 21ur-12859, 21ur-129, 21ur-12913, 21ur-13, 21ur-13011, 21ur-13057, 21ur-13136, 21ur-13151, 21ur-13158, 21ur-13183, 21ur-13200, 21ur-13202, 21ur-13248, 21ur-13266, 21ur-13274, 21ur-13313, 21ur-13318,
21ur-13356, 21ur-13365, 21ur-13383, 21ur-13424, 21ur-13467, 21ur-13476, 21ur-13480, 21ur-13592, 21ur-13616, 21ur-13626, 21ur-13633, 21ur-1372, 21ur-13736, 21ur-13746, 21ur-13770, 21ur-138, 21ur-13836, 21ur-13837, 21ur-1387, 21ur-13925, 21ur-13939, 21ur-14023, 21ur-14025, 21ur-14027, 21ur-14078,
21ur-14097, 21ur-14120, 21ur-14152, 21ur-14207, 21ur-14269, 21ur-14274, 21ur-14318, 21ur-14338, 21ur-14492, 21ur-14503, 21ur-14513, 21ur-1453, 21ur-14542, 21ur-14662, 21ur-14704, 21ur-14806, 21ur-14810, 21ur-14944, 21ur-15001, 21ur-15099, 21ur-15210, 21ur-15226, 21ur-15245, 21ur-15436, 21ur-15522,
21ur-15581, 21ur-15589, 21ur-15620, 21ur-15685, 21ur-1645, 21ur-1743, 21ur-1853, 21ur-1867, 21ur-1869, 21ur-1890, 21ur-1901, 21ur-1938, 21ur-1971, 21ur-2031, 21ur-2092, 21ur-2191, 21ur-220, 21ur-224, 21ur-2255, 21ur-2256, 21ur-2288, 21ur-2304, 21ur-2316, 21ur-2327, 21ur-2361,
21ur-2462, 21ur-2469, 21ur-2481, 21ur-258, 21ur-2686, 21ur-2713, 21ur-2722, 21ur-2771, 21ur-2842, 21ur-2888, 21ur-2953, 21ur-2999, 21ur-3045, 21ur-307, 21ur-308, 21ur-3100, 21ur-3113, 21ur-3210, 21ur-3250, 21ur-3326, 21ur-3363, 21ur-3398, 21ur-350, 21ur-3530, 21ur-3573,
21ur-3690, 21ur-3824, 21ur-3853, 21ur-3875, 21ur-3989, 21ur-3995, 21ur-404, 21ur-4073, 21ur-4075, 21ur-409, 21ur-4111, 21ur-42, 21ur-4225, 21ur-4315, 21ur-436, 21ur-4366, 21ur-4376, 21ur-4377, 21ur-4381, 21ur-4387, 21ur-4409, 21ur-4511, 21ur-4521, 21ur-4612, 21ur-4746,
21ur-479, 21ur-4848, 21ur-4887, 21ur-496, 21ur-4969, 21ur-521, 21ur-5279, 21ur-5373, 21ur-5393, 21ur-5402, 21ur-5599, 21ur-5601, 21ur-5658, 21ur-5661, 21ur-5819, 21ur-5873, 21ur-6014, 21ur-6104, 21ur-6369, 21ur-6379, 21ur-6416, 21ur-6489, 21ur-6544, 21ur-6599, 21ur-6616,
21ur-6626, 21ur-6650, 21ur-6655, 21ur-6688, 21ur-6715, 21ur-6742, 21ur-6788, 21ur-6993, 21ur-7052, 21ur-7057, 21ur-7069, 21ur-719, 21ur-7246, 21ur-7250, 21ur-7280, 21ur-7367, 21ur-7379, 21ur-7384, 21ur-7527, 21ur-7536, 21ur-764, 21ur-7752, 21ur-7767, 21ur-778, 21ur-783,
21ur-7860, 21ur-7869, 21ur-7887, 21ur-8012, 21ur-81, 21ur-8108, 21ur-8153, 21ur-8264, 21ur-8297, 21ur-8347, 21ur-8450, 21ur-8477, 21ur-8481, 21ur-8564, 21ur-8595, 21ur-8607, 21ur-8789, 21ur-8802, 21ur-8837, 21ur-8844, 21ur-8850, 21ur-8859, 21ur-8889, 21ur-8898, 21ur-8976,
21ur-9015, 21ur-9049, 21ur-9057, 21ur-9058, 21ur-9064, 21ur-9109, 21ur-9135, 21ur-9145, 21ur-9242, 21ur-9424, 21ur-944, 21ur-9619, 21ur-9621, 21ur-9637, 21ur-9650, 21ur-9734, 21ur-9896, 21ur-9991, 2L52.2, 2RSSE.8, aakb-2, aakg-1, aat-3, abce-1, abcf-2,
abhd-3.2, abi-1, abl-1, abtm-1, acdh-12, acdh-13, acdh-3, acdh-7, ace-4, acer-1, acl-14, acl-3, acl-4, acl-8, aco-2, acs-1, acs-13, act-1, act-2, acy-1, acy-3, adk-1, adm-2, aex-5, AH9.6,
AH9.7, ahr-1, ain-1, aip-1, ajm-1, algn-13, algn-5, alh-6, alx-1, aly-3, anc-1, ani-1, anr-19, anr-38, ant-1.1, apb-1, apg-1, aps-2, aps-3, apt-9, aqp-2, aqp-9, arf-6, arid-1, arle-14,
arrd-6, arrd-9, asb-2, ash-2, asm-3, asns-2, asp-13, asp-16, asp-18, asp-2, ast-1, atf-4, atf-6, atfs-1, atg-18, atg-9, atp-1, atp-2, atp-5, attf-6, atx-2, azin-1, B0034.10, B0034.7, B0250.15,
B0250.19, B0250.4, B0280.21, B0280.22, B0334.12, B0336.12, B0350.80, B0350.81, B0350.84, B0365.10, B0393.8, B0395.10, B0395.3, B0399.3, B0403.11, B0403.12, B0410.3, B0412.6, B0457.13, B0457.14, B0457.17, B0457.18, B0457.2, B0457.9, B0491.9,
B0495.9, B0563.14, B0563.17, B0563.6, baf-1, bar-1, bath-25, bath-40, bath-9, bca-1, bcat-1, bcl-11, BE10.7, best-8, bet-2, bicd-1, bli-1, bltp-3B, bmy-1, C01A2.1, C01B12.10, C01B7.12, C01B7.14, C01C4.7, C01F4.5,
C01F4.8, C01F6.14, C01F6.15, C01G5.3, C01G6.13, C01G8.10, C02B10.72, C02B4.12, C02B4.13, C02B4.3, C02B4.9, C02B4.t1, C02B8.11, C02C6.4, C02E7.7, C02F5.12, C02F5.15, C03A3.1, C03A3.2, C03A3.7, C03A3.8, C03A3.t1, C03C10.10, C03E10.8, C04A2.10,
C04A2.16, C04A2.8, C04C11.19, C04C11.20, C04C11.8, C04D8.2, C04F6.8, C04G6.2, C05A2.3, C05C8.7, C05E11.9, C05G5.7, C05G5.8, C05H8.3, C05H8.4, C06A1.8, C06A5.12, C06A6.14, C06A6.2, C06B8.15, C06B8.t3, C06E7.4, C06E7.90, C06H5.6, C07A12.15,
C07A12.18, C07A12.19, C07A12.9, C07A9.14, C07A9.9, C07E3.15, C07G1.10, C08B11.13, C08D8.3, C08D8.6, C08E8.12, C09B7.2, C09B7.9, C09E7.7, C09G9.1, C09H10.5, C10C6.11, C10C6.8, C10E2.5, C10G11.12, C10G11.17, C11D2.7, C11E4.9, C12D12.1, C13G3.10,
C13G3.9, C14A11.2, C14B9.13, C14B9.t2, C14F11.15, C14F11.30, C14F11.8, C15F1.14, C15F1.15, C15H11.11, C15H7.7, C15H7.9, C15H9.12, C15H9.4, C16A11.2, C16B8.t2, C16B8.t3, C16C10.4, C16C8.23, C16C8.t1, C16C8.t2, C16D9.10, C16D9.11, C16D9.13, C16H3.3,
C16H3.6, C16H3.t1, C17C3.2, C17C3.22, C17C3.23, C17F4.2, C17G1.13, C17G1.9, C17G10.11, C17G10.14, C17H12.2, C17H12.32, C17H12.34, C17H12.36, C18A3.12, C18A3.14, C18B12.11, C18B12.14, C18B12.4, C18B12.9, C18B2.5, C18B2.8, C18F10.7, C18F3.11, C23H4.10,
C23H4.11, C24A1.5, C24A11.13, C24B9.17, C24G6.10, C24G6.12, C24H10.2, C24H11.11, C24H11.12, C24H11.13, C24H11.2, C24H11.t1, C24H12.4, C25D7.17, C25D7.18, C25F6.10, C25F6.11, C25F6.12, C25F6.14, C25F6.15, C25F6.6, C25F6.9, C25F6.t4, C26B2.12, C26C6.12,
C26C6.13, C26C6.14, C26E1.7, C26E6.15, C26E6.16, C26F1.13, C26F1.14, C26F1.3, C27D6.14, C27H6.10, C27H6.11, C28C12.12, C29A12.1, C30D11.2, C30G4.4, C30H6.9, C31H2.10, C32A3.7, C32C4.12, C32C4.13, C32E8.1, C32F10.4, C33A12.3, C33A12.4, C33B4.2,
C33B4.4, C33B4.9, C33C12.1, C33G3.6, C34B4.12, C34B4.2, C34C12.2, C34C12.8, C34D10.3, C34E10.10, C34E11.20, C34E11.9, C34F11.18, C34G6.9, C35C5.20, C36E8.11, C37A5.t1, C37C3.16, C37C3.2, C37C3.9, C37H5.13, C37H5.15, C37H5.16, C37H5.5, C39E9.18,
C39F7.5, C39F7.7, C41C4.17, C41D11.3, C41G11.13, C41G11.14, C41G11.15, C41G11.17, C41G11.18, C41G11.20, C41G11.7, C42D8.10, C42D8.12, C42D8.13, C43D7.11, C43D7.8, C45B2.2, C46C11.5, C46C2.12, C46C2.2, C46F11.4, C46F11.7, C46F11.8, C47G2.13, C47G2.4,
C47G2.6, C48A7.14, C48E7.7, C49C8.8, C49F8.10, C49F8.11, C49F8.5, C50B8.7, C50B8.8, C50D2.11, C50E3.5, C50F4.6, C51E3.12, C51F7.3, C51F7.4, C52B11.5, C52B11.6, C52B11.7, C52B9.16, C52E2.2, C52E4.14, C52E4.8, C53A5.18, C53C11.7, C54E10.6,
C54E4.10, C54G6.6, C56C10.15, C56G2.21, cab-1, cal-5, calf-1, calu-1, cap-2, cas-1, casy-1, catp-8, cav-2, cblc-1, cbp-1, CC8.2, ccar-1, ccb-1, ccch-1, ccd-5, ccdc-47, ccr-4, cct-2, cct-7, CD4.13,
cdc-26, cdk-12, cdk-7, cdk-9, cdt-1, CE7X_3.2, cebp-1, cec-5, ced-2, ced-9, ceh-37, ceh-38, ceh-74, ceh-76, ceh-92, ceh-99, cel-1, cert-1, ces-2, cgh-1, chaf-2, chat-1, chc-1, chd-7, chk-1,
chtl-1, ciao-1, cids-1, cit-1.1, cit-1.2, cla-1, clec-1, clec-104, clec-108, clec-238, clec-260, clec-41, clec-50, clec-53, clec-57, clik-1, clpf-1, cls-2, cmd-1, cmtr-1, cnb-1, cni-1, cnnm-2, cnt-1, cnt-2,
cnx-1, coa-3, cogc-2, col-142, col-166, col-173, col-41, col-63, col-99, com-1, cor-1, cox-5A, cox-5B, cox-6A, cox-6B, cpf-2, cpl-1, cpn-4, cpna-3, cpr-6, cpr-9, cpz-1, crh-1, crh-2, cri-1,
crn-4, crp-1, crt-1, csn-1, ctg-1, cts-1, cul-4, cup-14, cutl-25, cyc-2.1, cyn-16, D1046.11, D1046.6, D1046.t1, D1086.3, D2021.5, D2023.1, D2023.12, D2030.2, D2092.13, dad-1, daf-12, daf-16, daf-19, daf-41,
dap-1, dcp-66, dct-16, ddi-1, ddx-15, ddx-17, dgk-2, dhc-3, dhs-13, din-1, div-1, dkc-1, DL2.1, DL2.2, dlat-2, dlc-1, dld-1, dlg-1, dlst-1, dnj-13, dnj-14, dnj-19, dnj-20, dnj-29, dnsn-1,
dot-1.1, dpf-6, drap-1, drh-1, drr-2, drsh-1, dsl-5, dvc-1, DY3.11, DY3.12, dyn-1, E01G6.5, E01H11.t1, E03A3.5, eaf-1, eakr-4, ears-2, eat-17, eat-6, ech-2, ech-4, eco-1, ecps-1, eef-1A.2, eef-1B.1,
eel-1, eelo-2, egas-1, egg-5, egl-13, egl-4, egrh-2, eif-1.A, eif-2beta, eif-2Bgamma, eif-3.C, eif-3.H, eif-3.I, eif-3.J, elpc-2, elt-2, enee-1, enol-1, enpl-1, ent-6, epc-1, epg-2, epg-6, epg-7, epn-1,
eps-8, erfa-3, erm-1, ero-1, etr-1, exos-7, E_BE45912.2, F01D5.12, F01D5.14, F02A9.8, F02A9.9, F02C12.3, F02D10.11, F02D10.12, F02D10.t2, F07A11.10, F07A11.15, F07A11.9, F07C6.5, F08B12.7, F08C6.16, F08F3.12, F08G12.3, F08G2.10, F08G2.11,
F08G2.14, F08G2.16, F08H9.10, F08H9.11, F08H9.14, F09A5.11, F09B12.8, F09C8.2, F09C8.3, F09C8.4, F09C8.6, F09E5.11, F09E5.18, F09E5.19, F09E5.22, F10D11.4, F10D7.5, F10E9.16, F10E9.23, F10G7.10, F10G7.9, F10G8.11, F10G8.9, F11A10.9, F11C1.13,
F13C5.2, F13D11.12, F13D11.13, F13D11.14, F13D11.19, F13D11.7, F13D11.9, F13D12.11, F13E6.1, F13G11.145, F13H6.15, F13H6.18, F13H6.19, F13H6.22, F13H6.25, F13H6.27, F13H6.6, F13H6.8, F13H8.1, F13H8.14, F14B8.5, F14B8.6, F14D2.7, F14H8.8, F15G9.5,
F16A11.13, F16A11.5, F16A11.8, F16A11.9, F16B12.1, F16B12.6, F16D3.8, F16F9.12, F16G10.6, F17C11.4, F17C8.10, F17C8.11, F17H10.1, F18G5.6, F19C6.11, F19C6.2, F19C6.9, F19F10.11, F19G12.14, F21C10.10, F22A3.10, F22A3.12, F22A3.16, F22A3.17, F22B5.11,
F22B5.12, F22B5.4, F22D3.4, F22D3.7, F22D3.8, F22F1.3, F22F1.6, F22F1.9, F22F1.t6, F22H10.2, F22H10.3, F25B4.11, F25B4.12, F25B4.16, F25H2.15, F26A10.12, F26A10.14, F26A10.26, F26D10.24, F26E4.14, F26E4.16, F26F2.3, F26F2.7, F26F4.14, F27D4.10,
F27E11.6, F27E11.t1, F28A12.6, F28A12.9, F28F5.10, F28F8.t1, F28H1.1, F28H1.4, F28H6.4, F29C4.12, F29C4.t1, F29F11.15, F29F11.21, F29F11.8, F30H5.4, F31A3.3, F31A3.7, F31E8.12, F31E8.13, F31E8.18, F31E8.19, F31E8.20, F31E8.8, F32B4.12, F32B4.5,
F32B5.17, F32B5.6, F32B5.9, F32F2.3, F33A8.11, F33C8.7, F33C8.9, F33D11.14, F33D11.15, F33D11.t1, F33D11.t2, F34H10.7, F35B12.10, F35B12.13, F35C5.1, F35D11.4, F35D2.16, F35D2.7, F35F11.4, F35G2.1, F35G2.14, F35G2.21, F35G2.8, F36A4.5, F36D4.9,
F36G3.3, F36H1.17, F36H12.14, F36H12.65, F36H12.66, F37C4.5, F37D6.8, F37D6.9, F37F2.2, F37F2.4, F38A6.7, F38B7.15, F38B7.16, F38E11.10, F38E11.21, F38E11.9, F39D8.3, F39E9.10, F39G3.3, F40B5.2, F40E3.5, F40F11.3, F40F11.6, F40F8.1, F40F9.14,
F40F9.15, F40G9.6, F40H3.15, F41C6.4, F41F3.10, F41H10.3, F42A6.6, F42A9.11, F42C5.12, F42D1.11, F42D1.5, F42D1.7, F42G2.10, F42G2.9, F42G2.t1, F42G4.5, F43A11.8, F43D2.12, F43D2.13, F43D9.12, F43D9.13, F43D9.8, F43D9.9, F43E12.4, F43E12.5,
F44A2.13, F44D12.10, F44E5.10, F44E5.13, F44E5.14, F44E5.2, F44E5.3, F44E5.6, F44E5.7, F44E5.9, F44E7.13, F44E7.5, F45D11.5, F45E1.11, F45E1.13, F45E1.8, F45E1.9, F45E4.15, F45F2.10, F45G2.8, F45H7.t1, F46A9.10, F46C8.16, F46C8.17, F46C8.9,
F46G11.11, F46G11.19, F46G11.t1, F46G11.t2, F46H5.3, F46H5.4, F46H5.7, F47B10.8, F47B7.13, F47B7.9, F47D12.9, F47E1.t1, F47F2.1, F47F6.13, F47F6.15, F47G4.9, F48A11.7, F48B9.11, F48C1.12, F48C1.3, F48E8.2, F48G7.4, F49C12.9, F49D11.13, F49E2.2,
F49E2.8, F52B10.19, F52B10.20, F52B10.22, F52B10.4, F52B10.9, F52B5.9, F52C12.2, F52D10.11, F52D10.12, F52D10.7, F52D10.9, F52D2.7, F52E10.4, F52E10.8, F52G3.1, F52H2.1, F52H2.11, F52H2.13, F52H2.14, F53A2.9, F53B1.12, F53B1.9, F53B1.t1, F53B3.10,
F53B3.12, F53B3.5, F53F4.16, F53F4.7, F53G12.12, F53G12.15, F53G12.16, F53H1.3, F54A3.10, F54B11.9, F54C9.12, F54C9.14, F54C9.15, F54C9.16, F54C9.7, F54D10.5, F54D11.4, F54D5.18, F54D5.20, F54D5.21, F54D5.22, F54D5.5, F54D5.9, F54D7.8, F54D8.7,
F54E4.3, F54E7.13, F54F11.6, F54F2.6, F55A11.1, F55A11.10, F55A11.11, F55A11.13, F55A4.11, F55C10.8, F55C12.10, F55C7.9, F55D10.4, F55F10.3, F56A12.10, F56A8.10, F56C3.t1, F56E3.6, F56G4.6, F56H9.2, F57A8.1, F57B10.17, F57B7.14, F57B9.1, F57F5.t1,
F57G12.11, F57G12.14, F57G12.4, F58A4.16, F58E6.6, F58F12.1, F58G1.11, F59A2.5, F59B10.7, F59C12.4, F59C6.15, F59C6.18, F59C6.19, F59D12.13, F59D12.9, F59E12.15, F59F5.9, F59G1.11, F59G1.4, far-1, far-2, fask-1, fau-1, fbxa-123, fbxa-124,
fbxa-170, fbxa-77, fbxb-30, fbxb-40, fbxc-29, fbxc-44, fbxl-3, fce-2, fcho-1, fem-3, fipr-17, fkh-5, fkh-7, fkh-9, flcn-1, fld-1, flh-2, flp-14, flp-17, flp-32, fog-1, fog-3, fos-1, fox-1, frm-2,
ftt-2, gap-2, gbf-1, gcl-1, gcy-28, gcy-33, gcy-35, gda-1, gdi-1, gei-4, gei-6, gei-8, gfat-1, gfi-2, gfm-1, gld-2, gldi-1, gldi-2, gldi-8, glit-1, gly-13, gly-20, gly-7, gmeb-1, gmps-1,
gob-1, golg-4, got-1.2, got-2.2, gpa-1, gpa-17, gpi-1, grif-1, grk-1, gsa-1, gsp-1, gsr-1, gst-20, gtap-1, gtnt-28, gtsf-1, gyf-1, gyg-1, H01A20.3, H01A20.4, H01G02.3, H01G02.7, H03A11.10, H03A11.9, H06I04.8,
H06I04.9, H11E01.2, H14A12.3, H15M21.1, H16D19.4, H16D19.7, H17B01.2, H18N23.2, H27M09.5, H27M09.6, H28G03.2, H28G03.8, H37A05.5, H37A05.6, H39E20.1, H41C03.3, H42K12.3, hach-1, hadb-1, haf-3, haf-6, haf-9, hat-1, hcp-3, hda-1,
hgap-1, hil-3, him-17, hip-1, his-31, his-35, his-41, his-42, his-72, hlh-11, hlh-30, hmbx-1, hmg-1.1, hmg-1.2, hmg-6, hmgr-1, hot-9, hpk-1, hpl-1, hpo-11, hpo-9, hpr-9, hrpk-1, hrpu-2, hsp-16.20,
hsp-3, hsp-6, hsp-60, hsr-9, hum-2, hxk-2, hyl-2, hyls-1, icd-1, icln-1, idh-1, idhb-1, idhg-1, ifc-2, ifd-1, iff-1, iff-2, ift-43, igcm-4, ile-2, ima-1, imp-2, impt-1, ins-29, ints-4,
ints-8, inx-12, inx-13, inx-19, inx-2, ipla-6, ippk-1, itsn-1, ivns-1, jhdm-1, jkk-1, jmjd-3.3, jmjd-4, jph-1, jtr-1, jun-1, K01A2.10, K01B6.8, K01F9.6, K01G12.3, K01G5.10, K01G5.12, K02A11.10, K02A11.11, K02A11.12,
K02A11.7, K02A11.9, K02A4.10, K02A4.11, K02A4.12, K02A4.14, K02A4.3, K02A4.4, K02A4.5, K02A4.7, K02A4.9, K02A4.t1, K02B2.6, K02B9.6, K02B9.7, K02B9.8, K02B9.9, K02C4.7, K02D10.4, K02F2.5, K02F2.8, K02G10.14, K02G10.9, K03A11.1, K03B8.17,
K03C7.13, K03H1.19, K03H4.3, K03H4.4, K03H4.5, K04A8.16, K04B12.2, K04B12.8, K04C1.3, K04D7.17, K04G2.15, K04H4.12, K05C4.2, K05C4.5, K05C4.7, K06A5.3, K06G5.10, K06G5.5, K07A1.19, K07A1.t1, K07A3.4, K07A9.6, K07C10.2, K07C10.4, K07C10.6,
K07C10.7, K07C5.13, K07C5.3, K07E3.4, K07E8.1, K07H8.16, K08A8.22, K08A8.23, K08A8.28, K08A8.29, K08A8.4, K08A8.8, K08B12.6, K08B12.7, K08B4.41, K08B5.3, K08D8.1, K08E3.2, K08E5.1, K08E5.10, K08E7.11, K08E7.12, K08E7.t1, K08F8.12, K09C8.11,
K09C8.t1, K09E9.1, K09F5.10, K09F5.11, K09F5.6, K09F6.10, K09F6.13, K09G1.1, K09H9.1, K09H9.7, K10C3.10, K10C3.11, K10D2.10, K10G6.8, K11D2.4, K11D9.7, K11G9.11, K11G9.7, K11G9.9, K11H12.12, K11H12.13, K11H12.8, K11H12.t1, K11H3.13, K11H3.3,
K12C11.3, K12D12.9, kbp-4, kcc-2, kel-1, kin-1, kin-33, klc-2, klp-13, klp-18, klp-7, kola-4, krr-1, lact-3, larp-1, larp-5, lbp-9, lec-2, lep-2, let-413, let-504, let-60, let-7, let-805, let-92,
letm-1, lev-11, lfe-2, lfi-1, lgc-38, lgl-1, lido-3, lido-7, lig-1, lim-8, lin-14, lin-17, lin-23, lin-28, lin-29, lin-31, lin-38, lin-4, lin-42, lin-44, lin-54, lin-59, lin-66, linc-100, linc-103,
linc-126, linc-128, linc-138, linc-143, linc-147, linc-163, linc-2, linc-22, linc-25, linc-27, linc-50, linc-54, linc-66, linc-73, linc-78, linc-82, linc-91, lir-1, lis-1, lit-1, lmp-1, lmtr-3, lon-2, lron-10, lron-11,
lrx-1, lsm-1, lst-4, lsy-13, ltah-1.2, ltd-1, M01D1.11, M01E5.3, M01E5.4, M01E5.t1, M01H9.3, M01H9.6, M03C11.1, M03C11.3, M03D4.78, M03F4.13, M03F4.6, M04F3.5, M04G7.2, M110.9, M117.11, M142.5, M163.16, M60.13, M79.10,
M79.11, M79.14, M79.7, mab-10, mab-3, maco-1, madd-3, madf-2, madf-4, madf-8, mai-1, mak-2, malt-1, mam-2, mam-6, marc-4, marc-6, mask-1, math-33, mbk-2, mboa-6, mca-3, mcm-4, mcrs-1, mct-4,
mct-6, mdf-1, mdh-1, mdt-19, mdt-26, mdt-6, mdt-9, mec-12, meic-1, mek-1, mel-46, men-1, met-1, mev-1, mex-1, mfsd-8.1, mgrn-1, micu-1, micu-3, mif-1, mif-4, mig-15, mig-2, mig-22, mig-5,
mir-1831, mir-1832.1, mir-2, mir-2219, mir-229, mir-239.1, mir-239.2, mir-241, mir-253, mir-271, mir-4935, mir-4937, mir-51, mir-52, mir-54, mir-55, mir-56, mir-64, mir-65, mir-66, mir-71, mir-73, mir-74, mir-77, mir-80,
mir-8186.2, mir-8192, mir-8196.1, mir-8196.2, mir-8209, mir-8211, mir-90, miz-1, mksr-2, mlc-5, mlcd-1, mlk-1, mlt-9, mml-1, mnk-1, mob-2, mog-1, mog-5, morc-1, mps-3, mpst-7, mrg-1, mrpl-19, mrpl-37, mrpl-39,
mrpl-45, mrpl-55, mrps-12, mrps-23, mrt-2, msi-1, msp-52, msrp-5, mtm-5, mtrf-1L, mtss-1, mvk-1, myo-5, myrf-1, myrf-2, mys-1, nac-3, nas-10, nas-19, nas-8, nbet-1, ncam-1, nck-1, ncl-1, ndk-1,
ndrr-2, ndua-1, ndua-2, ndua-8, ndub-3, ndub-8, nduc-2, nduf-2.2, nduf-7, ndx-1, nex-2, nfi-1, nfki-1, nhl-2, nhr-1, nhr-133, nhr-212, nhr-23, nhr-25, nhr-28, nhr-3, nhr-32, nhr-35, nhr-40, nhr-47,
nhr-49, nhr-65, nhr-78, nhr-79, nhr-88, nhr-95, nipi-3, nkb-1, nlp-40, nlp-62, nmad-1, nmat-2, noa-1, nob-1, noca-1, noca-2, nol-10, nono-1, nop-1, nos-3, nosr-1, npp-14, npp-18, npp-20, npp-3,
npp-6, npp-8, npp-9, nrd-1, nrfl-1, nrsn-1, nse-4, nspc-17, nspg-9, nssp-25, nssp-71, nssp-72, nssp-73, nsun-1, nsun-5, ntl-11, ntl-2.1, nud-2, oac-25, oac-39, oac-56, odr-2, olrn-1, osgn-1, otub-1,
otub-2, pab-2, panl-3, par-2, par-3, parn-2, pars-2, pbrm-1, pbs-4, pccb-1, pcdr-1, pcf-11, pck-1, pck-2, pcyt-1, pdi-2, pdi-6, peb-1, pept-1, perm-2, perm-3, perm-5, pfn-1, pfn-2, pgrn-1,
pha-4, phf-14, phm-2, picd-1, piit-1, pinn-1, pir-2, pkc-3, pkhm-2, pld-1, plk-2, plrg-1, plx-1, pola-1, poml-4, popl-7, pph-4.1, ppk-3, ppm-2, pqn-18, pqn-20, pqn-39, pqn-51, pqn-63, pqn-71,
pqn-75, pqn-90, pqn-91, praf-3, prcc-1, prdx-2, prel-3, prk-1, prmn-1, prp-40, ptc-1, ptl-1, ptrn-1, puf-9, pvf-1, R02D5.14, R02D5.15, R02D5.16, R02D5.17, R02D5.18, R02D5.21, R02D5.22, R02D5.23, R02F11.11, R02F2.1,
R03A10.10, R03A10.12, R03E9.10, R03E9.8, R03E9.9, R03G5.6, R03G8.4, R04B3.7, R04E5.8, R04E5.9, R04F11.2, R04F11.23, R04F11.5, R04F11.7, R04F11.t1, R05D7.9, R05G6.5, R06B9.5, R06C1.4, R06F6.8, R07B1.20, R07D5.6, R07E4.3, R07E4.5, R07E4.7,
R07G3.10, R07G3.12, R07G3.16, R08C7.17, R08C7.19, R09A8.1, R09A8.2, R09A8.6, R09F10.14, R106.7, R107.5, R10D12.13, R10E11.10, R10E4.1, R10E4.11, R11A5.6, R11B5.3, R12B2.2, R13A5.7, R13H8.4, R13H8.5, R144.18, R148.3, R151.11, R151.12,
R166.10, R186.9, rab-1, rab-11.1, rab-14, rab-18, rab-5, rab-7, rack-1, rad-51, ragc-1, ran-1, ras-1, rba-1, rbc-2, rbm-17, rbm-22, rbm-26, rbm-3.1, rbm-3.2, rbm-39, rbr-2, rbx-1, rcq-5, rde-10,
ret-1, rfip-1, rgs-4, rgs-6, rheb-1, rhgf-1, rib-2, ric-7, rict-1, ril-1, rilp-1, rme-6, rmh-2, rml-4, rnf-121, rnh-1.3, rnp-6, rocf-1, rom-5, rpac-19, rpl-11.1, rpl-11.2, rpl-12, rpl-13A, rpl-14,
rpl-15, rpl-17, rpl-18, rpl-3, rpl-35, rpl-39, rpl-41.2, rpl-6, rpl-7, rpl-8, rplp-2.1, rplp-2.2, rpn-6.1, rpn-7, rpr-1, rps-18, rps-19, rps-27, rps-27A, rps-28, rps-29, rps-4, rps-9, rpt-6, rrn-3.1,
rrn-4.11, rrn-4.15, rrn-4.4, rrn-4.7, rrn-4.8, rrp-1, rsbp-1, rsd-3, rsf-1, rsp-5, rsp-8, rsr-1, rtfo-1, rund-1, saeg-2, sam-10, sams-1, sas-5, sax-3, scav-1, scc-2, scd-1, scpl-1, scpl-3, sdc-1,
sdha-1, sec-11, sec-16A.2, sec-22, sec-61.A, sec-61.B, sec-62, sedl-1, sem-5, ser-1, ser-5, serp-1.1, set-16, sftb-1, sftd-3, shc-2, shk-1, shw-3, siah-1, sin-3, slc-30A9, slcf-1, sls-1.11, sls-1.12, sls-1.9,
sls-2.1, sls-2.10, sls-2.11, sls-2.12, sls-2.13, sls-2.14, sls-2.15, sls-2.16, sls-2.17, sls-2.18, sls-2.19, sls-2.2, sls-2.3, sls-2.4, sls-2.5, sls-2.7, sls-2.8, sls-2.9, sly-1, sma-2, sma-3, sma-9, smg-2, smgl-2, smk-1,
smn-1, smy-1, smy-10, smy-2, smy-3, smy-9, snap-1, snpc-1.3, snpc-3.4, snr-3, snr-4, snrp-40.1, snt-4, snt-6, snx-1, soc-2, sod-2, somi-1, sop-3, sox-2, spat-2, spat-3, spc-1, spcs-2, spd-1,
spd-5, spds-1, spe-39, spe-48, spgt-1, spig-12, spig-18, spin-4, spk-1, spn-4, spp-1, spp-26, spr-1, sptf-2, sptl-3, sqd-1, sqv-5, srd-21, sre-1, sre-53, srgp-1, srh-289, sri-32, sri-5, srpr-2.1,
srpr-3, srrt-1, srt-13, srt-31, srx-74, srx-89, srz-55, srz-62, srz-97, ssb-1, ssup-72, stau-1, str-130, str-68, sucl-1, suds-3, sup-17, sup-37, sup-39, sup-6, sur-7, swsn-3, swsn-6, swsn-7, syd-2,
syd-9, syp-4, syx-5, T01B10.9, T01B4.t1, T01B7.11, T01C1.7, T01G1.6, T02E1.2, T02E1.9, T02E9.5, T02E9.9, T03D3.5, T03F7.11, T03F7.14, T03F7.8, T03G6.1, T03G6.5, T03G6.6, T04C10.3, T04C10.7, T04C10.8, T04C10.9, T04C12.18, T04C12.21,
T04C12.22, T04C12.24, T04C12.29, T04C9.10, T04C9.11, T04C9.8, T04D3.5, T04D3.t1, T04D3.t2, T04D3.t3, T05A10.8, T05A6.15, T05A8.9, T05B11.10, T05D4.2, T05G5.4, T06D10.3, T06D8.11, T06D8.17, T06E8.2, T06E8.4, T06F4.20, T06F4.8, T07D4.7, T08B6.64,
T08G5.11, T09B4.3, T09B4.t1, T09B4.t2, T10B10.11, T10B10.4, T10B5.12, T10B5.13, T10B5.4, T11F1.10, T13H2.7, T13H2.9, T13H5.1, T14B1.1, T14F9.10, T14F9.12, T14F9.14, T14F9.19, T14F9.20, T14F9.22, T14G10.10, T15B7.18, T18D3.6, T18H9.9, T19B4.5,
T19C3.11, T19C4.11, T19C4.12, T19C4.16, T19C4.t1, T19D2.6, T19E7.26, T19H12.2, T19H5.4, T20B12.12, T20F10.2, T21B10.13, T21B4.20, T21B6.15, T21D12.14, T21F2.3, T21H3.5, T22B7.4, T22B7.7, T22B7.9, T22C1.1, T22C1.11, T22C1.17, T22F3.2, T22F3.t2,
T22F7.t1, T23C6.4, T23E7.2, T23F1.8, T23F1.9, T23F1.t2, T23F11.10, T23F11.7, T23F11.9, T23G4.127, T23H4.t1, T24A11.7, T24A11.8, T24B8.10, T24B8.21, T24B8.22, T24B8.3, T24D11.2, T24D8.14, T24E12.13, T24H10.11, T25C12.7, T25C12.8, T25G12.15, T26A5.10,
T26A8.6, T26C12.1, T26C12.8, T26C12.9, T27A8.8, T27E9.2, T28B11.1, T28B11.12, T28B11.13, T28B11.17, T28B11.18, T28B11.19, T28B11.22, T28B11.7, T28B8.1, T28C12.12, T28C12.7, T28C12.8, T28D6.10, T28D6.13, T28D6.15, T28D9.1, T28D9.11, T28D9.13, T28F4.1,
T28F4.7, tads-1, taf-10, taf-6.2, taf-7.2, tag-180, tag-273, tag-325, tag-340, tag-342, tag-52, tap-1, tasp-1, tatn-1, tbb-1, tbc-12, tbcb-1, tbg-1, tbx-2, tcab-1, tcer-1, tctn-1, tent-5, tif-1A, tim-1,
timm-23, tir-1, tlk-1, tmbi-4, tmem-132, tni-1, toc-1, top-2, tos-1, tps-1, tra-2, trap-1, trap-2, trap-3, tre-1, tres-1, tsct-1, tsn-1, tsp-12, tsp-21, tth-1, ttr-53, ttr-57, tts-2, tub-2,
twk-10, twk-13, twk-23, twk-43, twk-45, twk-5, txt-1, txt-19, uaf-2, uba-5, ubc-12, ubc-19, ubc-25, ubc-3, ubc-9, ubq-1, ubr-4, ubr-5, ubxn-3, ubxn-6, ucr-1, ucr-2.1, ugt-12, ugt-18, ugtp-1,
uig-1, ule-4, ulp-4, unc-10, unc-103, unc-108, unc-112, unc-115, unc-13, unc-130, unc-16, unc-18, unc-23, unc-24, unc-25, unc-30, unc-33, unc-34, unc-37, unc-43, unc-52, unc-54, unc-58, unc-6, unc-62,
unc-7, unc-73, unc-78, unc-85, unc-94, unc-96, uncp-18, unk-1, usp-4, uvs-1, vang-1, VB0393L.2, vbh-1, VC5.2, vdac-1, ver-3, vha-13, vha-19, vha-3, vha-6, vha-8, vha-9, VM106R.1, vps-13D, vps-25,
vps-32.1, vps-60, vrp-1, W01C8.13, W01C8.5, W01D2.3, W01D2.7, W01D2.9, W01H2.11, W01H2.2, W01H2.7, W02C12.4, W02F12.11, W02F12.4, W02H3.t1, W02H5.18, W03B1.17, W03B1.5, W03C9.11, W03C9.5, W03C9.9, W03G1.2, W03G11.15, W03G11.17, W03G11.19,
W03G11.7, W03G11.t1, W03H1.t1, W04C9.4, W04D2.14, W04D2.7, W04G3.5, W04G5.4, W04G5.7, W05B2.11, W05B2.2, W05B2.t1, W05B5.1, W05H5.9, W05H7.1, W06A7.6, W06B11.7, W06B11.9, W06D12.8, W06D4.3, W06F12.3, W06H8.5, W07E6.5, W08E12.7, W08G11.6,
W09B12.2, W09C3.4, W10C8.12, W10C8.13, W10C8.15, W10C8.16, W10C8.9, WBGene00007636, WBGene00008668, WBGene00012691, WBGene00017862, WBGene00017953, WBGene00018570, WBGene00019670, WBGene00021283, WBGene00021837, wbp-4, wdr-23, wip-1, wnk-1, wrm-1, wrt-3, wshc-4, wwp-1, xbx-4,
xol-1, xpo-1, xtr-2, Y102A11A.14, Y102A11A.16, Y104H12A.t1, Y105C5A.1284, Y105C5A.15, Y105C5B.1417, Y105C5B.17, Y105E8B.15, Y106G6E.7, Y111B2A.12, Y111B2A.34, Y113G7A.t4, Y113G7A.t5, Y116A8C.50, Y116A8C.9, Y116F11A.3, Y119D3B.12, Y119D3B.21, Y15E3A.13, Y15E3A.15, Y15E3A.8, Y17D7B.10,
Y17D7B.7, Y17D7C.2, Y17D7C.4, Y17D7C.9, Y17G7A.4, Y17G7B.18, Y17G7B.23, Y17G7B.25, Y18D10A.3, Y18D10A.4, Y18H1A.16, Y18H1A.9, Y22D7AL.10, Y22D7AR.18, Y22D7AR.t1, Y23H5B.10, Y23H5B.13, Y23H5B.7, Y24D9A.7, Y24F12A.1, Y25C1A.13, Y25C1A.15, Y25C1A.7, Y25C1A.8, Y32F6B.7,
Y32G9B.1, Y34B4A.7, Y34D9A.3, Y34D9A.7, Y34D9A.8, Y37A1A.4, Y37A1B.332, Y37A1B.333, Y37A1B.336, Y37A1B.337, Y37B11A.3, Y37D8A.4, Y37E11AL.3, Y37E11B.t2, Y37E3.20, Y37E3.29, Y37F4.6, Y37H2A.16, Y38A10A.10, Y38A10A.8, Y38F1A.12, Y38F2AL.10, Y38F2AL.12, Y38F2AL.8, Y38F2AR.12,
Y38F2AR.14, Y38F2AR.16, Y38F2AR.17, Y39A1A.10, Y39A1A.28, Y39A3CL.7, Y39B6A.31, Y39B6A.43, Y39B6A.t7, Y39E4B.10, Y39E4B.6, Y39G10AR.11, Y39G10AR.9, Y40B1A.6, Y41C4A.26, Y41C4A.32, Y41D4B.4, Y43B11AR.3, Y43B11AR.7, Y43D4A.5, Y43D4A.t2, Y43F4A.5, Y43F4A.6, Y43F4A.t2, Y43F8B.10,
Y43F8B.2, Y43F8C.t3, Y43F8C.t6, Y45F10B.15, Y46E12BL.2, Y46E12BL.9, Y46G5A.18, Y46G5A.42, Y46G5A.45, Y46H3A.4, Y46H3D.9, Y47D3A.1, Y47D3A.14, Y47D3A.5, Y47D3B.14, Y47G6A.31, Y48A5A.3, Y48A6B.3, Y48B6A.18, Y48B6A.19, Y48B6A.23, Y48G10A.2, Y48G8AL.13, Y48G8AL.17, Y48G8AL.18,
Y48G8AL.19, Y49A3A.4, Y49F6B.12, Y49F6B.13, Y49F6B.6, Y4C6B.t1, Y50D4A.4, Y51A2D.25, Y51F10.12, Y51F10.13, Y51F10.4, Y51F10.7, Y51H4A.939, Y51H4A.t1, Y51H7C.1, Y52B11A.3, Y53C10A.6, Y53C12B.1, Y53C12B.8, Y53C12B.9, Y53F4B.47, Y53G8AL.4, Y54E10A.25, Y54E10A.27, Y54E10A.6,
Y54E2A.8, Y54E5A.5, Y54G11A.14, Y54G11A.4, Y54G2A.26, Y54G2A.28, Y54G2A.66, Y54G2A.68, Y54G2A.69, Y54G9A.8, Y55B1AR.2, Y55F3BR.16, Y55F3BR.17, Y55F3BR.6, Y55F3BR.9, Y55F3BR.t1, Y56A3A.31, Y57E12AL.1, Y57E12AL.6, Y57E12B.8, Y57G11A.225, Y57G11C.35, Y57G11C.5, Y57G11C.t1, Y59A8B.24,
Y59C2A.3, Y59E1B.5, Y59E1B.t2, Y59E9AL.36, Y61A9LA.10, Y62E10A.20, Y64G10A.355, Y65B4A.8, Y65B4BL.1, Y65B4BL.9, Y65B4BR.10, Y65B4BR.12, Y66D12A.19, Y66D12A.7, Y67A10A.14, Y67D8A.10, Y67H2A.2, Y69A2AR.36, Y69H2.7, Y69H2.t1, Y71D11A.7, Y71F9AL.21, Y71F9B.22, Y71F9B.6, Y71G12B.30,
Y71G12B.35, Y71G12B.37, Y71G12B.44, Y71H10A.3, Y71H10A.4, Y71H2AM.14, Y71H2AM.20, Y73B6A.14, Y73E7A.3, Y74C9A.6, Y75B8A.23, Y75B8A.31, Y75B8A.49, Y76A2B.8, Y76A2B.9, Y76B12C.6, Y77E11A.7, Y7A5A.9, Y7A9D.66, Y82E9BR.27, Y82E9BR.3, Y82E9BR.30, Y87G2A.1, Y87G2A.18, Y8A9A.2,
Y92H12A.8, Y92H12A.t1, Y95B8A.6, Y97E10AM.2, Y97E10AM.3, Y97E10AR.1, Y97E10AR.2, Y97E10C.1, ZC123.5, ZC123.9, ZC190.11, ZC190.12, ZC190.14, ZC204.6, ZC334.12, ZC404.1, ZC477.16, ZC504.13, ZC504.7, ZC506.1, ZC518.8, ZC581.12, ZC64.5, ZC8.6, zen-4,
zfp-1, zfp-3, zig-8, zip-11, zip-3, zipt-1, zipt-2.4, zipt-9, ZK1010.10, ZK1025.3, ZK1098.13, ZK112.4, ZK1127.5, ZK1321.5, ZK180.19, ZK180.6, ZK185.1, ZK185.4, ZK185.6, ZK228.13, ZK262.17, ZK265.11, ZK270.3, ZK287.11, ZK287.7,
ZK370.10, ZK370.11, ZK377.11, ZK377.13, ZK377.4, ZK377.6, ZK377.7, ZK380.t2, ZK39.9, ZK470.2, ZK470.4, ZK484.6, ZK525.8, ZK546.18, ZK546.19, ZK593.13, ZK593.14, ZK616.62, ZK616.65, ZK632.11, ZK632.16, ZK643.9, ZK666.13, ZK675.7, ZK682.10,
ZK682.9, ZK686.5, ZK792.10, ZK829.13, ZK836.12, ZK836.4, ZK867.11, ZK867.14, ZK867.15, ZK867.16, ZK867.17, ZK867.19, ZK867.22, ZK867.9, ZK970.10, znf-207, znf-706, ztf-13, ztf-14, ztf-29, ztf-9, zwl-1, zyx-1

Factor: tra-1 (Sex-determining transformer protein 1)
